Organism: Homo sapiens
Source: GenCC gene-disease validity submissions

Genes (1):
- MAST1 (microtubule associated serine/threonine kinase 1): moderate (autosomal dominant, Ambry Genetics); strong (autosomal dominant, Labcorp Genetics (formerly Invitae)) PMID:30449657 PMID:32198973; strong (autosomal dominant, G2P) PMID:30449657 PMID:33057194; strong (autosomal dominant, PanelApp Australia) PMID:30449657 PMID:31721002

Disease: mega-corpus-callosum syndrome with cerebellar hypoplasia and cortical malformations
Identifier: MONDO:0032648
